GREP1 (glycine rich extracellular protein 1)
Homo sapiens, LncTarD

Positively regulated targets (1):
- CDC23 (cell division cycle 23): Thyroid cancer, ceRNA(miR-204-3p), cell proliferation(+);cell invasion(+);cell migration(+);apoptosis process(-); PMID 30553447
